# ulcerative colitis

Organism: Rattus norvegicus
Source: Rat Genome Database disease ontology annotations
Evidence codes: IDA direct assay; IEP expression pattern; IMP mutant phenotype; ISO sequence orthology

A colitis that is predominantly confined to the mucosa located in colon and includes characteristic ulcers, or open sores.

Genes annotated directly (138):
- Abcb1a (ATP binding cassette subfamily B member 1A): susceptibility, ISO PMID:15505619
- Abcb4 (ATP binding cassette subfamily B member 4): ISO from ClinVar PMID:25741868
- Acsm3 (acyl-CoA synthetase medium-chain family member 3): ISO PMID:21987487
- Adcy7 (adenylate cyclase 7): ISO from CTD PMID:28067910
- Adipoq (adiponectin, C1Q and collagen domain containing): ISO PMID:16432373
- Adrb2 (adrenoceptor beta 2): IEP PMID:22772914
- Aicda (activation-induced cytidine deaminase): ISO from ClinVar PMID:28492532
- Alb (albumin): ISO from CTD PMID:35999755
- Alox12 (arachidonate 12-lipoxygenase, 12S type): ISO PMID:7679252
- Alpi (alkaline phosphatase, intestinal): ISO PMID:22783049
- Apln (apelin): ISO PMID:17391779
- Apoa4 (apolipoprotein A4): ISO from CTD PMID:35999755 | severity, ISO PMID:17206692
- Aqp7 (aquaporin 7): severity, ISO PMID:15338270
- Arpc2 (actin related protein 2/3 complex, subunit 2): ISO from CTD PMID:18836448
- Bcl6 (BCL6, transcription repressor): ISO from CTD PMID:38164749
- Brinp3 (BMP/retinoic acid inducible neural specific 3): ISO PMID:25171508
- Btnl2 (butyrophilin-like 2): susceptibility, ISO PMID:19659809
- C3 (complement C3): ISO from CTD PMID:35999755
- Card9 (caspase recruitment domain family, member 9): ISO from CTD PMID:20228799
- Casp3 (caspase 3): ISO from CTD PMID:24055189
- Ccdc39 (coiled-coil domain 39 molecular ruler complex subunit): ISO from ClinVar PMID:21131972
- Ccl20 (C-C motif chemokine ligand 20): ISO from CTD PMID:16306769 | treatment, IEP PMID:21887805
- Ccl7 (C-C motif chemokine ligand 7): ISO PMID:10433925
- Ccny (cyclin Y): ISO from CTD PMID:18438405
- Ccr3 (C-C motif chemokine receptor 3): ISO PMID:21077277
- Ccr6 (C-C motif chemokine receptor 6): ISO from CTD PMID:16306769
- Cd40 (CD40 molecule): ISO PMID:20133813
- Cdh1 (cadherin 1): ISO from CTD PMID:19915572
- Cdh3 (cadherin 3): ISO from CTD PMID:19915572
- Cdkn1a (cyclin-dependent kinase inhibitor 1A): disease progression, ISO PMID:15743319
- Cfb (complement factor B): ISO from CTD PMID:35999755
- Chrna7 (cholinergic receptor nicotinic alpha 7 subunit): ISO PMID:27051591
- Col18a1 (collagen type XVIII alpha 1 chain): IEP PMID:17011522
- Col1a1 (collagen type I alpha 1 chain): ISO PMID:17939044
- Col6a3 (collagen type VI alpha 3 chain): ISO PMID:32245981
- Cpa1 (carboxypeptidase A1): ISO from ClinVar PMID:23955596
- Cxcr1 (C-X-C motif chemokine receptor 1): ISO from CTD PMID:21297633
- Cxcr2 (C-X-C motif chemokine receptor 2): ISO from CTD PMID:21297633
- Cxcr3 (C-X-C motif chemokine receptor 3): ISO PMID:21087446
- Cxcr4 (C-X-C motif chemokine receptor 4): ISO PMID:21087446
- Cyp24a1 (cytochrome P450, family 24, subfamily a, polypeptide 1): susceptibility, ISO PMID:28811712
- Dap (death-associated protein): ISO from CTD PMID:21297633
- Defa5 (defensin alpha 5): ISO from CTD PMID:20452301
- Dnah11 (dynein, axonemal, heavy chain 11): ISO from ClinVar PMID:28492532
- Dpep1 (dipeptidase 1): ISO from CTD PMID:35999755
- Duox2 (dual oxidase 2): ISO PMID:19759286
- Ecm1 (extracellular matrix protein 1): ISO from CTD PMID:18438406
- Ephb2 (Eph receptor B2): ameliorates, IDA PMID:33722292
- Esr2 (estrogen receptor 2): ISO PMID:21252046
- F2 (coagulation factor II, thrombin): ISO PMID:21593018
- Fas (Fas cell surface death receptor): treatment, IEP PMID:30122878
- Faslg (Fas ligand): treatment, IEP PMID:30122878
- Fcgr2a (Fc gamma receptor 2A): ISO from CTD PMID:19915573; ISO PMID:19915573 | susceptibility, ISO PMID:20848524
- Fgf7 (fibroblast growth factor 7): ISO PMID:9358773
- Flna (filamin A): ISO from ClinVar PMID:28492532
- Fus (Fus RNA binding protein): ISO from ClinVar PMID:19251627
- Gc (vitamin D binding protein): susceptibility, ISO PMID:21832969
- Gck (glucokinase): ISO from ClinVar PMID:19884385
- Ghrl (ghrelin and obestatin prepropeptide): ISO from CTD PMID:19617644
- Gna12 (G protein subunit alpha 12): ISO from CTD PMID:21297633
- Gpr65 (G-protein coupled receptor 65): ISO from CTD PMID:30616622
- Gpx1 (glutathione peroxidase 1): ISO PMID:20186929
- Gpx2 (glutathione peroxidase 2): disease progression, ISO PMID:18479189
- Gstm1 (glutathione S-transferase mu 1): ISO PMID:26604430; ISO PMID:28626742 | susceptibility, ISO PMID:17565649
- Gstt1 (glutathione S-transferase theta 1): ISO PMID:26604430 | susceptibility, ISO PMID:17565649
- Herc2 (HECT and RLD domain containing E3 ubiquitin protein ligase 2): ISO from CTD PMID:18438405
- Hnf1a (HNF1 homeobox A): ISO from ClinVar PMID:11272211
- Hnf4a (hepatocyte nuclear factor 4, alpha): ISO from CTD PMID:19915572
- Hnmt (histamine N-methyltransferase): ISO PMID:18340362
- Hp (haptoglobin): ISO from CTD PMID:35999755
- Hspa4 (heat shock protein family A (Hsp70) member 4): ISO PMID:22297444
- Htra1 (HtrA serine peptidase 1): ISO PMID:28586045
- Icam1 (intercellular adhesion molecule 1): IEP PMID:20584104; ISO from CTD PMID:15553846
- Icoslg (inducible T-cell co-stimulator ligand): ISO from CTD PMID:20228799
- Igf1r (insulin-like growth factor 1 receptor): ISO PMID:18938767
- Igf2 (insulin-like growth factor 2): disease progression, ISO PMID:16088202
- Ikzf1 (IKAROS family zinc finger 1): ISO from CTD PMID:20228799
- Il10 (interleukin 10): ISO from CTD PMID:18836448; ISO PMID:26660358; ISO PMID:28120341
- Il12b (interleukin 12B): ISO from CTD PMID:18438406
- Il17f (interleukin 17F): treatment, IEP PMID:32202709
- Il18rap (interleukin 18 receptor accessory protein): ISO from CTD PMID:20228799
- Il1b (interleukin 1 beta): IEP PMID:24812904; ISO from CTD PMID:12133438
- Il1r2 (interleukin 1 receptor type 2): ISO from CTD PMID:21297633
- Il1rn (interleukin 1 receptor antagonist): ISO PMID:8119534
- Il23r (interleukin 23 receptor): ISO from CTD PMID:17068223; ISO PMID:23093364
- Il33 (interleukin 33): ISO PMID:25112700 | severity, ISO PMID:21037074 | treatment, ISO PMID:28802904
- Il7r (interleukin 7 receptor): ISO from CTD PMID:21297633
- Irf4 (interferon regulatory factor 4): ISO from CTD PMID:38164749
- Irf5 (interferon regulatory factor 5): ISO from CTD PMID:21297633
- Irgm (immunity-related GTPase M): ISO from CTD PMID:20228799
- Jak2 (Janus kinase 2): ISO from CTD PMID:20228799; ISO PMID:22269120
- Kdr (kinase insert domain receptor): ISO PMID:19013462
- Kif21b (kinesin family member 21B): ISO from CTD PMID:20228799
- Lamb1 (laminin subunit beta 1): ISO from CTD PMID:19915572
- Lsp1 (lymphocyte-specific protein 1): ISO from CTD PMID:21297633
- Ltf (lactotransferrin): ISO from CTD PMID:16640825
- Masp2 (MBL associated serine protease 2): ISO from CTD PMID:12904520
- Mir155 (microRNA 155): ISO PMID:29325325; ISO PMID:29438285; ISO PMID:29668922; 1 more
- Mir31 (microRNA 31): ISO PMID:29438285
- Mmp1 (matrix metallopeptidase 1): IDA PMID:18837084
- Mmp9 (matrix metallopeptidase 9): ISO from CTD PMID:22119283
- Mpo (myeloperoxidase): ISO from CTD PMID:20380826
- Mst1 (macrophage stimulating 1): ISO from CTD PMID:18438406
- Mtrr (5-methyltetrahydrofolate-homocysteine methyltransferase reductase): susceptibility, ISO PMID:21947961
- Muc2 (mucin 2, oligomeric mucus/gel-forming): IEP PMID:12870797
- Nkx2-3 (NK2 homeobox 3): ISO from CTD PMID:18438405
- Nod2 (nucleotide-binding oligomerization domain containing 2): ISO from CTD PMID:20452301
- Npsr1 (neuropeptide S receptor 1): susceptibility, ISO PMID:22216302
- Ormdl3 (ORMDL sphingolipid biosynthesis regulator 3): ISO from CTD PMID:20228799
- Poc1a (POC1 centriolar protein A): ISO from ClinVar PMID:25741868
- Pon1 (paraoxonase 1): ISO PMID:17664137
- Pon3 (paraoxonase 3): ISO PMID:17664137
- Prdm1 (PR/SET domain 1): ISO from CTD PMID:21297633
- Psmg1 (proteasome assembly chaperone 1): ISO from CTD PMID:20228799
- Ptger4 (prostaglandin E receptor 4): ISO PMID:21818367
- Ptgs1 (prostaglandin-endoperoxide synthase 1): IMP PMID:17429720
- Ptgs2 (prostaglandin-endoperoxide synthase 2): IMP PMID:17429720
- Ptpn2 (protein tyrosine phosphatase, non-receptor type 2): ISO from CTD PMID:18438405
- Rela (RELA proto-oncogene, NF-kB subunit): ISO from CTD PMID:15955209
- Ripk2 (receptor-interacting serine-threonine kinase 2): ISO from CTD PMID:20452301
- RT1-Bb (RT1 class II, locus Bb): ISO PMID:31038770
- RT1-Db1 (RT1 class II, locus Db1): ISO from CTD PMID:25559196
- Sell (selectin L): ISO PMID:19212205
- Selp (selectin P): ISO PMID:21526498
- Slc11a1 (solute carrier family 11 member 1): ISO PMID:11929588; ISO from CTD PMID:16059695; ISO PMID:18340647
- Slc26a3 (solute carrier family 26 member 3): ISO from CTD PMID:19915573
- Sphk1 (sphingosine kinase 1): ISO from CTD PMID:24055189
- Stat3 (signal transducer and activator of transcription 3): ISO from CTD PMID:18438405; ISO PMID:22269120
- Thbd (thrombomodulin): ISO PMID:17557119
- Tnf (tumor necrosis factor): IEP PMID:24812904; ISO from CTD PMID:19617644; ISO PMID:28120341 | treatment, ISO PMID:25204186
- Tnfaip3 (TNF alpha induced protein 3): severity, ISO PMID:28842689
- Tnfsf15 (TNF superfamily member 15): ISO from CTD PMID:20228799
- Tp53 (tumor protein p53): ISO from GAD PMID:15118671
- Vcam1 (vascular cell adhesion molecule 1): ISO from CTD PMID:15553846
- Vegfa (vascular endothelial growth factor A): ISO PMID:19013462
- Vip (vasoactive intestinal peptide): severity, ISO PMID:22143367
- Vipr1 (vasoactive intestinal peptide receptor 1): ISO PMID:17611633
- Ythdc1 (YTH N6-methyladenosine RNA binding protein C1): ISO from CTD PMID:40772592

Genes annotated directly: ISO from ClinVar (5):
- Cacna1d (calcium voltage-gated channel subunit alpha1 D)
- Sin3a (SIN3 transcription regulator family member A)
- Ep300 (EP300 lysine acetyltransferase)
- Arx (aristaless related homeobox)
- Elovl5 (ELOVL fatty acid elongase 5)

Identifier: DOID:8577
Synonyms: colitis gravis; Idiopathic Proctocolitis; inflammatory bowel disease, ulcerative colitis type
Parent terms: is a autoimmune disease of gastrointestinal tract; is a colitis; is a primary immunodeficiency disease
